somite development
Danio rerio, ZFIN single-gene phenotypes, by affected structure or process

The progression of a somite from its initial formation to the mature structure. Somites are mesodermal clusters that are arranged segmentally along the anterior posterior axis of an embryo.

Identifier: GO:0061053
Parent terms: is a epithelium development; part of embryo development
Child terms with annotated genes: somitogenesis (70); myotome development (11); sclerotome development (4)
Aspect: biological process

Genes whose perturbation gives this phenotype (15):
- coasy (Coenzyme A synthase): (process quality) AB + MO1-coasy ZDB-PUB-161129-5
- fgf8a (fibroblast growth factor 8a): (decreased process quality) fgf8a<ti282a/ti282a> ZDB-PUB-980810-27
- fxr1 (FMR1 autosomal homolog 1): (disrupted) WT + MO3-fxr1 ZDB-PUB-100427-22
- grk3 (G protein-coupled receptor kinase 3): (disrupted) AB + MO2-grk3 ZDB-PUB-090616-35
- ip6k2a (inositol hexakisphosphate kinase 2a): (disrupted) WT + MO3-ip6k2a ZDB-PUB-101101-11
- jmjd6 (jumonji domain containing 6, arginine demethylase and lysine hydroxylase): (disrupted) WT + MO2-jmjd6 ZDB-PUB-041008-11
- mef2aa (myocyte enhancer factor 2aa): (disrupted) AB + MO1-mef2aa ZDB-PUB-050823-2; (disrupted) AB + MO2-mef2aa ZDB-PUB-050823-2
- noto (notochord homeobox): (process quality) noto<n1/n1> (AB) ZDB-PUB-961014-389
- rgs3a (regulator of G protein signaling 3a): (disrupted) WT + MO1-rgs3a ZDB-PUB-100719-56
- ripply1 (ripply transcriptional repressor 1): (decreased occurrence) ripply1<sud101/sud101> ZDB-PUB-180609-15
- snu13b (SNU13 homolog, small nuclear ribonucleoprotein b (U4/U6.U5)): (disrupted) zf13Tg + MO1-snu13b ZDB-PUB-130903-38; (disrupted) zf13Tg + MO2-snu13b ZDB-PUB-130903-38
- synpo2la (synaptopodin 2-like a): (disrupted) WT + MO1-synpo2la ZDB-PUB-100317-14
- synpo2lb (synaptopodin 2-like b): (disrupted) WT + MO1-synpo2lb ZDB-PUB-100317-14
- tbx6 (T-box transcription factor 6): (decreased occurrence) tbx6<ti1/ti1> ZDB-PUB-180609-15
- zgc:112052 (zgc:112052): (disrupted) AB + MO1-zgc:112052 ZDB-PUB-210112-5

Further genes annotated to more specific terms (76):
- abraa (actin binding Rho activating protein a)
- aph1b (aph-1B gamma-secretase subunit)
- atoh8 (atonal bHLH transcription factor 8)
- camk2n2a (calcium/calmodulin dependent protein kinase II inhibitor 2a)
- cap1 (cyclase associated actin cytoskeleton regulatory protein 1)
- casr (calcium sensing receptor)
- ccdc80 (coiled-coil domain containing 80)
- cdc25b (cell division cycle 25B)
- cdh2 (cadherin 2, type 1, N-cadherin (neuronal))
- chd7 (chromodomain helicase DNA binding protein 7)
- chsy1 (chondroitin sulfate synthase 1)
- churc1 (churchill domain containing 1)
- ctcf (CCCTC-binding factor (zinc finger protein))
- ctnnd1 (catenin delta 1)
- cul2 (cullin 2)
- dkk3a (dickkopf WNT signaling pathway inhibitor 3a)
- dlc (deltaC)
- dld (deltaD)
- dnm2a (dynamin 2a)
- draxina (dorsal inhibitory axon guidance protein a)
- dsc2l (desmocollin 2 like)
- dsg2.1 (desmoglein 2, tandem duplicate 1)
- dub (duboraya)
- fbxo5 (F-box protein 5)
- foxc1a (forkhead box C1a)
- foxd5 (forkhead box D5)
- fzd2 (frizzled class receptor 2)
- gas7a (growth arrest specific 7a)
- gli2a (GLI family zinc finger 2a)
- gon4lb (gon-4 like b)
- her1 (hairy-related 1)
- her7 (hairy and enhancer of split related-7)
- hes6 (hes family bHLH transcription factor 6)
- igf2a (insulin like growth factor 2a)
- igf2b (insulin like growth factor 2b)
- itga5 (integrin subunit alpha 5)
- kank3 (KN motif and ankyrin repeat domains 3)
- lrrc8aa (leucine rich repeat containing 8 VRAC subunit Aa)
- mapk14a (mitogen-activated protein kinase 14a)
- mib1 (MIB E3 ubiquitin protein ligase 1)
- naa15a (N-alpha-acetyltransferase 15, NatA auxiliary subunit a)
- naa15b (N-alpha-acetyltransferase 15, NatA auxiliary subunit b)
- neo1a (neogenin 1a)
- notch1a (notch receptor 1a)
- notch3 (notch receptor 3)
- nphp3 (nephronophthisis 3)
- numb (NUMB endocytic adaptor protein)
- obscnb (obscurin, cytoskeletal calmodulin and titin-interacting RhoGEF b)
- pabpc1a (poly(A) binding protein, cytoplasmic 1a)
- pcdh18a (protocadherin 18a)
- popdc1 (popeye domain cAMP effector 1)
- psen1 (presenilin 1)
- psen2 (presenilin 2)
- psenen (presenilin enhancer, gamma-secretase subunit)
- ptk7a (protein tyrosine kinase 7a)
- pxna (paxillin a)
- pxnb (paxillin b)
- rapgef1a (Rap guanine nucleotide exchange factor (GEF) 1a)
- rtf1 (RTF1 homolog, Paf1/RNA polymerase II complex component)
- scube2 (signal peptide, CUB domain, EGF-like 2)
- setb (SET nuclear proto-oncogene b)
- smg5 (SMG5 nonsense mediated mRNA decay factor)
- smg6 (SMG6 nonsense mediated mRNA decay factor)
- sox17 (SRY-box transcription factor 17)
- stat5a (signal transducer and activator of transcription 5a)
- supt6h (SPT6 homolog, histone chaperone and transcription elongation factor)
- tbx16 (T-box transcription factor 16)
- tcf15 (transcription factor 15)
- tp53 (tumor protein p53)
- upf1 (UPF1 RNA helicase and ATPase)
- upf2 (UPF2 regulator of nonsense mediated mRNA decay)
- vangl2 (VANGL planar cell polarity protein 2)
- wdr11 (WD repeat domain 11)
- ybx1 (Y box binding protein 1)
- zeb2a (zinc finger E-box binding homeobox 2a)
- zgc:92360 (zgc:92360)
